GO term: tight junction assembly
Species: Gallus gallus
Database: Gene Ontology annotations
Description: A cellular process that results in the aggregation, arrangement and bonding together of a set of components to form a tight junction. A tight junction seals cells together in an epithelium in a way that prevents even small molecules from leaking from one side of the sheet to the other.
Identifier: GO:0120192
Synonyms: occluding cell junction assembly; occluding junction assembly
Parent terms: is a cell-cell junction assembly; is a tight junction organization
Child terms with annotated genes: bicellular tight junction assembly (14)
Aspect: biological process
Evidence codes: IBA biological aspect of ancestor; IEA electronic annotation

Genes annotated directly (4):
- CLDN11 (claudin 11): involved in, IBA; IEA
- CLDN5 (claudin 5): involved in, IBA; IEA
- MPDZ (multiple PDZ domain protein): involved in, IBA
- PATJ (PATJ, crumbs cell polarity complex component): involved in, IBA

Further genes annotated to more specific terms (14):
CDH5, DLG1, ECT2, GRHL2, MARVELD2, MARVELD3, MICALL2, MPP7, OCLN, PAK2, PECAM1, POF1B, SLC39A9, TBCD
